# positive regulation of extracellular matrix disassembly

Organism: Homo sapiens
Source: Harmonizome dataset GO Biological Process Annotations 2023
Set type: biological process
Association: gene-biological process associations from curated gene annotations
Measurement: association by literature curation

Any process that increases the rate, frequency or extent of extracellular matrix disassembly. Extracellular matrix disassembly is a process that results in the breakdown of the extracellular matrix. (Gene Ontology, GO_0090091)

Genes (8):
- CARMIL2 (capping protein regulator and myosin 1 linker 2)
- CLASP1 (cytoplasmic linker associated protein 1)
- CLASP2 (cytoplasmic linker associated protein 2)
- DDR2 (discoidin domain receptor tyrosine kinase 2)
- FSCN1 (fascin actin-bundling protein 1)
- IL6 (interleukin 6)
- MELTF (melanotransferrin)
- PDPN (podoplanin)

Link: http://amigo.geneontology.org/amigo/term/GO_0090091
